Disease: argininosuccinic aciduria
Species: Danio rerio
Database: Alliance of Genome Resources disease annotations
Description: An amino acid metabolic disorder that involves the accumulation of argininosuccinic acid (ASA) in the blood and urine.
Identifier: DOID:14755
Synonyms: arginino succinase deficiencies; Argininosuccinase Deficiency; arginino succinase deficiency; Argininosuccinate Acidemia; Argininosuccinate Acidemias; Argininosuccinate Lyase Deficiencies
Parent terms: is a urea cycle disorder
Evidence codes: IEA electronic annotation

Associated genes (1):
- asl (argininosuccinate lyase): implicated via orthology, IEA based on ASL (Hsa), Argl (Dme), Asl (Mmu) | marker via orthology, IEA based on ASL (Hsa)
